MP:0004619 caudal vertebral fusion
Mus musculus, Enrichr library MGI Mammalian Phenotype 2017

Set type: genes associated with a phenotype

Genes (10):
Axin1, Cpap, Dmrt2, Fgf3, Lrp6, Npr3, Nrarp, Ror2, Rpl24, Rpl38
